GO term: histone H3 methyltransferase activity
Species: Arabidopsis thaliana
Database: Gene Ontology annotations
Description: Catalysis of the reaction: S-adenosyl-L-methionine + a histone H3 = S-adenosyl-L-homocysteine + a methylated histone H3. Histone methylation generally occurs on either an arginine or a lysine residue.
Identifier: GO:0140938
Synonyms: histone H3 methylase activity
Parent terms: is a histone methyltransferase activity
Child terms with annotated genes: histone H3R17 methyltransferase activity (2); histone H3K4 methyltransferase activity (9); histone H3K9 methyltransferase activity (9); histone H3K36 methyltransferase activity (7); histone H3K27 methyltransferase activity (5); histone H3R2 methyltransferase activity (2); histone H3R26 methyltransferase activity (2)
Aspect: molecular function
Evidence codes: IBA biological aspect of ancestor; IDA direct assay; IMP mutant phenotype

Genes annotated directly (2):
- WDR5a (Transducin/WD40 repeat-like superfamily protein): enables, IMP PMID:30498193
- SUVR5 (histone-lysine N-methyltransferase SUVR5): enables, IDA PMID:17224141; IBA

Further genes annotated to more specific terms (30):
- ASHH1 (SET domain group 26)
- ASHH3 (histone-lysine N-methyltransferase ASHH3)
- ASHH4 (histone-lysine N-methyltransferase ASHH4)
- AT5G14530 (Transducin/WD40 repeat-like superfamily protein)
- ATX1
- ATX2 (trithorax-like protein 2)
- ATXR2 (histone-lysine N-methyltransferase ATXR2)
- ATXR5 (TRITHORAX-RELATED PROTEIN 5)
- ATXR6 (TRITHORAX-RELATED PROTEIN 6)
- CLF (SET domain-containing protein)
- EFS (histone-lysine N-methyltransferase)
- JMJD5 (2-oxoglutarate (2OG) and Fe(II)-dependent oxygenase superfamily protein)
- LDL1 (LSD1-like 1)
- LDL2 (LSD1-like2)
- MEA (SET domain-containing protein)
- PRMT4A (protein arginine methyltransferase 4A)
- PRMT4B (protein arginine methyltransferase 4B)
- SDG2 (SET domain protein 2)
- SDG21 (SET domain group 21)
- SDG25 (SET domain protein 25)
- SDG4 (SET domain group 4)
- SUVH3 (histone-lysine N-methyltransferase, H3 lysine-9 specific SUVH3-like protein)
- SUVH4 (histone-lysine N-methyltransferase, H3 lysine-9 specific SUVH4-like protein)
- SUVH5 (SU(VAR)3-9 homolog 5)
- SUVH6 (SU(VAR)3-9 homolog 6)
- SUVH7 (histone-lysine N-methyltransferase, H3 lysine-9 specific SUVH3-like protein)
- SUVR1 (histone-lysine N-methyltransferase SUVR2-like protein)
- SUVR2 (SET-domain containing protein lysine methyltransferase family protein)
- SUVR4 (SET-domain containing protein lysine methyltransferase family protein)
- SWN (SET domain-containing protein)
